Compounds and their targets, DrugCentral
Organism: Homo sapiens

sulfaethidole: AKT1 (pKd 5.11; kinase)
givosiran: ALAS1 (antisense inhibitor; mechanism of action; rna)
dithranol: ALOX12B (enzyme); SIRT5 (pIC50 7; enzyme); HPN (pIC50 6.64; enzyme)
benoxaprofen: ALOX5 (inhibitor; mechanism of action; enzyme)
hexylresorcinol: ALOX5 (pIC50 5.55; enzyme); TYR (pIC50 6.25; enzyme)
levamisole: ALPL (pKi 4.8; enzyme); ALPI (pIC50 4.69; enzyme)
evinacumab: ANGPTL3 (inhibitor; mechanism of action; pKd 9.04; secreted)
pyridoxal: AOX1 (pKi 4.52; enzyme)
lucanthone: APEX1 (pIC50 5.3; enzyme)
hycanthone: APEX1 (pKd 8; enzyme)
volanesorsen: APOC3 (antisense inhibitor; mechanism of action; rna)
clioquinol: APP (pIC50 4; unclassified)
Florbetapir F-18: APP (pKi 8.54; unclassified)
florbetaben F18: APP (pKi 8.65; unclassified)
Flutemetamol (18F): APP (pKi 9.15; unclassified)
drostanolone propionate: AR (agonist; mechanism of action; nuclear hormone receptor)
oxandrolone: AR (agonist; mechanism of action; nuclear hormone receptor)
testosterone undecanoate: AR (agonist; mechanism of action; nuclear hormone receptor)
testosterone cypionate: AR (agonist; mechanism of action; nuclear hormone receptor)
testosterone enantate: AR (agonist; mechanism of action; nuclear hormone receptor)
mestanolone: AR (agonist; mechanism of action; nuclear hormone receptor); SHBG (pKd 8.81; secreted)
fluoxymesterone: AR (agonist; mechanism of action; pKi 8.24; nuclear hormone receptor)
testosterone propionate: AR (agonist; mechanism of action; pKi 9.6; nuclear hormone receptor); CYP17A1 (pIC50 7.25; enzyme)
enzalutamide: AR (antagonist; mechanism of action; pEC50 7.31; nuclear hormone receptor)
nilutamide: AR (antagonist; mechanism of action; pIC50 8.05; nuclear hormone receptor)
bicalutamide: AR (antagonist; mechanism of action; pKi 7.72; nuclear hormone receptor); CYP2C19 (pIC50 6; enzyme)
clascoterone: AR (antagonist; pIC50 7.3; nuclear hormone receptor)
apalutamide: AR (inhibitor; mechanism of action; pIC50 7.796; nuclear hormone receptor)
androisoxazole: AR (nuclear hormone receptor)
exemestane: AR (nuclear hormone receptor); CYP19A1 (inhibitor; mechanism of action; pIC50 5.692; enzyme)
floxacillin: AR (pIC50 6.25; nuclear hormone receptor); MMP9 (pIC50 4.19; enzyme)
meproscillarin: ATP1A1 (transporter)
metildigoxin: ATP1A1 (transporter)
proscillaridin: ATP1A1 (transporter)
vonoprazan: ATP4A (inhibitor; mechanism of action; pKi 8; transporter); ATP4B (inhibitor; mechanism of action; pKi 8; transporter)
esomeprazole: ATP4A (inhibitor; mechanism of action; transporter); ATP4B (inhibitor; mechanism of action; transporter)
revaprazan: ATP4A (inhibitor; mechanism of action; transporter); ATP4B (inhibitor; mechanism of action; transporter)
ilaprazole: ATP4A (inhibitor; mechanism of action; transporter); ATP4B (inhibitor; mechanism of action; transporter)
enoxacin: ATP6V1B2 (pIC50 5; enzyme)
sulfadiazine silver: AURKA (pIC50 4.68; kinase)
